Photorhabdus asymbiotica subsp. asymbiotica ATCC 43949: curated Gene Ontology annotations
Source: UniProt-GOA
Evidence codes: EXP inferred from experiment; IDA direct assay

calcium ion binding (molecular function, GO:0005509)
- PAU_02230 (Toxin PAU_02230): enables, IDA PMID:24141704

protein N-acetylglucosaminyltransferase activity (molecular function, GO:0016262)
- PAU_02230: enables, IDA PMID:24141704

protein-glutamine glutaminase activity (molecular function, GO:0050568)
- PAU_02230: enables, IDA PMID:24141704

symbiont-mediated perturbation of host Rho small GTPase signal transduction (biological process, GO:0044083)
- PAU_02230: involved in, IDA PMID:24141704

host cell plasma membrane (cellular component, GO:0020002)
- PAU_02230: located in, EXP PMID:25782990
